# regulation of TORC1 signaling

Organism: Homo sapiens
Source: Harmonizome dataset GO Biological Process Annotations 2023
Set type: biological process
Association: gene-biological process associations from curated gene annotations
Measurement: association by literature curation

Genes (51):
- AKT1 (AKT serine/threonine kinase 1)
- ATM (ATM serine/threonine kinase)
- C9orf72 (C9orf72-SMCR8 complex subunit)
- CASTOR1 (cytosolic arginine sensor for mTORC1 subunit 1)
- CASTOR2 (cytosolic arginine sensor for mTORC1 subunit 2)
- CASTOR3P (CASTOR family member 3, pseudogene)
- CLEC16A (C-type lectin domain containing 16A)
- DEPDC5 (DEP domain containing 5, GATOR1 subcomplex subunit)
- DEPTOR (DEP domain containing MTOR interacting protein)
- DGKQ (diacylglycerol kinase theta)
- DYRK3 (dual specificity tyrosine phosphorylation regulated kinase 3)
- FLCN (folliculin)
- GPR137 (G protein-coupled receptor 137)
- GPR137B (G protein-coupled receptor 137B)
- GPR137C (G protein-coupled receptor 137C)
- ITFG2 (integrin alpha FG-GAP repeat containing 2)
- KICS2 (KICSTOR subunit 2)
- KLHL22 (kelch like family member 22)
- KPTN (kaptin, actin binding protein)
- LAMTOR5 (late endosomal/lysosomal adaptor, MAPK and MTOR activator 5)
- LARS1 (leucyl-tRNA synthetase 1)
- MIOS (meiosis regulator for oocyte development)
- NPC1 (NPC intracellular cholesterol transporter 1)
- NPRL2 (NPR2 like, GATOR1 complex subunit)
- NPRL3 (NPR3 like, GATOR1 complex subunit)
- OTUD5 (OTU deubiquitinase 5)
- PIH1D1 (PIH1 domain containing 1)
- PIP4P1 (phosphatidylinositol-4,5-bisphosphate 4-phosphatase 1)
- RNF152 (ring finger protein 152)
- RNF167 (ring finger protein 167)
- RRAGA (Ras related GTP binding A)
- RRAGB (Ras related GTP binding B)
- RRAGC (Ras related GTP binding C)
- RRAGD (Ras related GTP binding D)
- SAMTOR (S-adenosylmethionine sensor upstream of mTORC1)
- SEC13 (SEC13 homolog, nuclear pore and COPII component)
- SEH1L (SEH1 like nucleoporin)
- SESN1 (sestrin 1)
- SESN2 (sestrin 2)
- SESN3 (sestrin 3)
- SIK3 (SIK family kinase 3)
- SLC38A9 (solute carrier family 38 member 9)
- SMCR8 (SMCR8-C9orf72 complex subunit)
- SPAAR (small regulatory polypeptide of amino acid response)
- STAMBPL1 (STAM binding protein like 1)
- STK11 (serine/threonine kinase 11)
- SZT2 (SZT2 subunit of KICSTOR complex)
- TELO2 (telomere maintenance 2)
- WAC (WW domain containing adaptor with coiled-coil)
- WDR24 (WD repeat domain 24)
- WDR59 (WD repeat domain 59)

Link: http://amigo.geneontology.org/amigo/term/GO_1903432
